Structure: cardiac valve leaflet
Species: Mus musculus
Database: Alliance of Genome Resources curated wild-type expression
Identifier: EMAPA:35903
Parent terms: part of heart valve
Child terms with annotated genes: aortic valve leaflet (17); mitral valve leaflet (14); pulmonary valve leaflet (5); tricuspid valve leaflet (4)
Aspect: anatomical structure

Genes expressed here (11):
- Pkd1 (polycystin 1, transient receptor potential channel interacting): (TS26, knock-in reporter) PMID:11593033
- Tgfb3 (transforming growth factor, beta 3): (TS23, RNA in situ) PMID:12815630
- Itgb2 (integrin beta 2): (TS25, immunohistochemistry) PMID:20069263; (TS26, immunohistochemistry) PMID:20069263; 1 more
- Col6a2 (collagen, type VI, alpha 2): (TS24, immunohistochemistry) PMID:9520112; (TS23, immunohistochemistry) PMID:9520112
- Kcnj15 (potassium inwardly-rectifying channel, subfamily J, member 15): (TS25, RNA in situ) PMID:10906485
- Tgfb2 (transforming growth factor, beta 2): (TS23, RNA in situ) PMID:12815630
- Adamts5 (ADAM metallopeptidase with thrombospondin type 1 motif 5): (TS25, knock-in reporter) PMID:21749862
- Col6a3 (collagen, type VI, alpha 3): (TS24, immunohistochemistry) PMID:9520112; (TS23, immunohistochemistry) PMID:9520112
- Col6a1 (collagen, type VI, alpha 1): (TS24, RNA in situ) PMID:9520112; (TS24, immunohistochemistry) PMID:9520112; 1 more
- Flna (filamin, alpha): (TS28, immunohistochemistry) PMID:20549728
- Vcan (versican): (TS23, immunohistochemistry) PMID:21749862

Further genes annotated to more specific terms (25):
Acta2, Bmp2, Casp3, Col12a1, Col1a1, Col1a2, Col3a1, Cyp26b1, Dcn, Glis1, Hapln1, Itgb1, Lum, Mef2c, Pdgfra, Pecam1, Pitpnb, Rhoa, Robo4, Sox9, Tns1, Tubb3, Vim, Wnt3a, Wnt7b
